Organism: Candida dubliniensis CD36
Source: Gene Ontology annotations
Aspect: biological process
Evidence codes: IEA electronic annotation

Genes annotated directly (1):
- YNK1 (nucleoside diphosphate kinase): acts upstream of or within, IEA

GO term: GTP biosynthetic process
The chemical reactions and pathways resulting in the formation of GTP, guanosine triphosphate.
Identifier: GO:0006183
Synonyms: GTP anabolism; GTP biosynthesis; GTP formation; GTP synthesis
Parent terms: is a nucleoside triphosphate biosynthetic process; is a purine ribonucleotide biosynthetic process; is a purine ribonucleoside triphosphate biosynthetic process; is a GTP metabolic process
